Organism: Homo sapiens
Source: Enrichr
Each entry lists genes associated with a disease.

ALDH7A1, WDR37, POMT1, ATP1A3, MAGEL2 (VENTRICULOMEGALY)
FOXP1, CERS1, NODAL, ACVR2B, MMP21 (VISCERAL HETEROTAXY)
GUCY2D, BBS12, ABCA4, ALMS1, NR2E3, PAX6, MAPRE2 (VISUAL IMPAIRMENT)
CYP27B1, VDR, CYP2R1, PRSS58, PHEX (VITAMIN D-DEPENDENT RICKETS)
FTH1, MYH9, PRPH2, IMPG1, BEST1, IMPG2 (VITELLIFORM MACULAR DYSTROPHY)
EDNRB, EDN3, MITF, SOX10, PAX3 (WAARDENBURG SYNDROME)
FKRP, CELSR1, POMT1, RXYLT1, FKTN (WALKER-WARBURG CONGENITAL MUSCULAR DYSTROPHY)
WT1, REST, GPC4, GPC3, BRCA2, IGF2, TRIM28 (WILMS TUMOR)
POLA1, MED12, NEXMIF, SHROOM4, HUWE1 (X-LINKED INTELLECTUAL DISABILITY)
PRKN, SYNJ1, LRRK2, VPS13C, GBA1, THAP1, BSCL2 (YOUNG-ONSET PARKINSON DISEASE)
PEX19, RBM48, PEX5, ZNF260, PEX6, PEX10, PEX2 (ZELLWEGER SPECTRUM DISORDERS)

Collection: ClinVar 2025
